Organism: Danio rerio
Source: FishEnrichr library GO Biological Process GeneRIF Predicted zscore
Set type: genes predicted for the term from their co-expression with genes already linked to it

Genes (90):
- abcc6a (ATP binding cassette subfamily C member 6a)
- ackr3b (atypical chemokine receptor 3b)
- aqp3a (aquaporin 3a)
- bmp3 (bone morphogenetic protein 3)
- boc (BOC cell adhesion associated, oncogene regulated)
- cav1 (caveolin 1)
- cavin1b (caveolae associated protein 1b)
- cdh2 (cadherin 2, type 1, N-cadherin (neuronal))
- cdon (cell adhesion associated, oncogene regulated)
- col11a2 (collagen, type XI, alpha 2)
- col18a1a (collagen type XVIII alpha 1 chain a)
- col1a1a (collagen, type I, alpha 1a)
- col1a1b (collagen, type I, alpha 1b)
- col2a1a (collagen, type II, alpha 1a)
- col2a1b (collagen, type II, alpha 1b)
- col4a5 (collagen type IV alpha 5 chain)
- col4a6 (collagen, type IV, alpha 6)
- col9a1b (collagen, type IX, alpha 1b)
- crabp2a (cellular retinoic acid binding protein 2, a)
- creb3l2 (cAMP responsive element binding protein 3 like 2)
- dla (deltaA)
- dlx3b (distal-less homeobox 3b)
- egf (epidermal growth factor)
- entpd5a (ectonucleoside triphosphate diphosphohydrolase 5a)
- epha4a (eph receptor A4a)
- ephb4b (eph receptor B4b)
- fbn3 (fibrillin 3)
- fgfr2 (fibroblast growth factor receptor 2)
- fgfr3 (fibroblast growth factor receptor 3)
- foxc1b (forkhead box C1b)
- fzd7a (frizzled class receptor 7a)
- gbx2 (gastrulation brain homeobox 2)
- gja4 (gap junction protein alpha 4)
- gli2a (GLI family zinc finger 2a)
- gli2b (GLI family zinc finger 2b)
- gpc4 (glypican 4)
- gsk3ba (glycogen synthase kinase 3 beta, genome duplicate a)
- hes1 (hes family bHLH transcription factor 1)
- hmcn2 (hemicentin 2)
- hoxd4a (homeobox D4a)
- igf2bp1 (insulin like growth factor 2 mRNA binding protein 1)
- igfbp3 (insulin like growth factor binding protein 3)
- ihhb (Indian hedgehog signaling molecule b)
- irx4a (iroquois homeobox 4a)
- isl2a (ISL LIM homeobox 2a)
- itga8 (integrin subunit alpha 8)
- jag1b (jagged canonical Notch ligand 1b)
- jun (Jun proto-oncogene, AP-1 transcription factor subunit)
- klf6a (KLF transcription factor 6a)
- lamb1a (laminin subunit beta 1a)
- loxl3b (lysyl oxidase like 3b)
- lum (lumican)
- mab21l1 (mab-21-like 1)
- mdka (midkine a)
- meis1b (Meis homeobox 1 b)
- meis3 (myeloid ecotropic viral integration site 3)
- net1 (neuroepithelial cell transforming 1)
- nog2 (noggin 2)
- notch3 (notch receptor 3)
- nr2f1a (nuclear receptor subfamily 2, group F, member 1a)
- nr2f2 (nuclear receptor subfamily 2, group F, member 2)
- otx2b (orthodenticle homeobox 2b)
- pdgfra (platelet-derived growth factor receptor, alpha polypeptide)
- plod1a (procollagen-lysine, 2-oxoglutarate 5-dioxygenase 1a)
- pmela (premelanosome protein a)
- rasl11b (RAS-like, family 11, member B)
- rpl5a (ribosomal protein L5a)
- s1pr1 (sphingosine-1-phosphate receptor 1)
- sdc2 (syndecan 2)
- sema3d (sema domain, immunoglobulin domain (Ig), short basic domain, secreted, (semaphorin) 3D)
- serpinh1b (serpin peptidase inhibitor, clade H (heat shock protein 47), member 1b)
- sfrp5 (secreted frizzled-related protein 5)
- shhb (sonic hedgehog signaling molecule b)
- slc1a2b (solute carrier family 1 member 2b)
- slc24a5 (solute carrier family 24 member 5)
- slc45a2 (solute carrier family 45 member 2)
- slc6a9 (solute carrier family 6 member 9)
- slit3 (slit homolog 3 (Drosophila))
- smad1 (SMAD family member 1)
- sox4a (SRY-box transcription factor 4a)
- sox9a (SRY-box transcription factor 9a)
- sparc (secreted protein, acidic, cysteine-rich (osteonectin))
- tfap2c (transcription factor AP-2 gamma (activating enhancer binding protein 2 gamma))
- tp63 (tumor protein p63)
- twist3 (twist3)
- wls (Wnt ligand secretion mediator)
- wnt16 (wingless-type MMTV integration site family, member 16)
- wnt5b (wingless-type MMTV integration site family, member 5b)
- yap1 (Yes1 associated transcriptional regulator)
- zbtb16a (zinc finger and BTB domain containing 16a)

Gene set: regulation of neural crest formation (GO:0090299)
